# NT-219

Organism: Homo sapiens
Source: Probes & Drugs

Targets (4):
- IRS1 (insulin receptor substrate 1): inhibitor
- IRS2 (insulin receptor substrate 2): inhibitor
- STAT3 (signal transducer and activator of transcription 3): inhibitor
- IGF1R (insulin like growth factor 1 receptor): biochemical pActivity 7.16
